GO term: glycerol-3-phosphate O-acyltransferase activity
Species: Aspergillus nidulans FGSC A4
Database: Gene Ontology annotations
Description: Catalysis of the reaction: an acyl-CoA + sn-glycerol 3-phosphate = a 1-acyl-sn-glycero-3-phosphate + CoA.
Identifier: GO:0004366
Parent terms: is a acyltransferase activity, transferring groups other than amino-acyl groups
Aspect: molecular function
Evidence codes: IBA biological aspect of ancestor

Genes annotated directly (1):
- ANIA_05599 (putative glycerol-3-phosphate acyltransferase Sct1): enables, IBA
